# RNF123

Organism: Homo sapiens
Source: Harmonizome dataset Pathway Commons Protein-Protein Interactions
Set type: interacting protein
Association: protein-protein associations from low-throughput or high-throughput protein-protein interaction data
Measurement: association by data aggregation

ring finger protein 123. The protein encoded by this gene contains a C-terminal RING finger domain, a motif present in a variety of functionally distinct proteins and known to be involved in protein-protein and protein-DNA interactions, and an N-terminal SPRY domain. This protein displays E3 ubiquitin ligase activity toward the cyclin-dependent kinase inhibitor 1B which is also known as p27 or KIP1. [provided by RefSeq, Feb 2012] (NCBI Entrez Gene Database, 63891)

Genes (15):
CDKN1B GABARAP GABARAPL1 GABARAPL2 MAP1LC3B MAP1LC3C NRF1 PLOD2 PMS1 RAD21 SMAD2 SMAD9 UBAC1 UBC UBE2W

Link: http://www.ncbi.nlm.nih.gov/gene/63891
